Cell type: Neck cell, Stomach
Species: Homo sapiens
Database: CellMarker 2.0
Papers: Human gastrointestinal epithelia of the esophagus, stomach, and duodenum resolved at single-cell resolution. Cell reports 2021 (PMID 33691112)
Tissue: Stomach
Condition: normal

Marker genes (1):
- MUC6 (mucin 6, oligomeric mucus/gel-forming (gene/pseudogene)): experiment (PMID 33691112)
